# StemCell_Bhattacharya04_105genes

Organism: Homo sapiens
Source: GeneSigDB
Tissue: Stem Cell
Study organism: Human
Platform: OPERON_HUMANv2
Source paper: PMID 15070671, TableS21

Table S2:  Functional categorization of 92 common genes over-expressed (>3 fold) in six huES cell linesa

Genes (94):
- LIFR (LIF receptor subunit alpha)
- TNNC2 (troponin C2, fast skeletal type)
- LEFTY1 (left-right determination factor 1)
- AURKB (aurora kinase B)
- HNRNPAB (heterogeneous nuclear ribonucleoprotein A/B)
- LDHB (lactate dehydrogenase B)
- TUBB6 (tubulin beta 6 class V)
- FABP5 (fatty acid binding protein 5)
- SLC16A1 (solute carrier family 16 member 1)
- MTHFD2 (methylenetetrahydrofolate dehydrogenase (NADP+ dependent) 2, methenyltetrahydrofolate cyclohydrolase)
- POU5F1 (POU class 5 homeobox 1)
- HSPA4 (heat shock protein family A (Hsp70) member 4)
- BRIX1 (biogenesis of ribosomes BRX1)
- SEPHS1 (selenophosphate synthetase 1)
- SNRPF (small nuclear ribonucleoprotein polypeptide F)
- DTL (denticleless E3 ubiquitin protein ligase adapter)
- TPX2 (TPX2 microtubule nucleation factor)
- TK1 (thymidine kinase 1)
- CYP26A1 (cytochrome P450 family 26 subfamily A member 1)
- SSB (small RNA binding exonuclease protection factor La)
- IGF2BP2 (insulin like growth factor 2 mRNA binding protein 2)
- TUBB (tubulin beta class I)
- NBR1 (NBR1 autophagy cargo receptor)
- RPLP0 (ribosomal protein lateral stalk subunit P0)
- PTTG1 (PTTG1 regulator of sister chromatid separation, securin)
- MGST1 (microsomal glutathione S-transferase 1)
- CCT8 (chaperonin containing TCP1 subunit 8)
- PPAT (phosphoribosyl pyrophosphate amidotransferase)
- PITX2 (paired like homeodomain 2)
- EIF4A1 (eukaryotic translation initiation factor 4A1)
- HMGA1 (high mobility group AT-hook 1)
- RPL7 (ribosomal protein L7)
- KIF4A (kinesin family member 4A)
- IFITM1 (interferon induced transmembrane protein 1)
- TNNT1 (troponin T1, slow skeletal type)
- ACVR2B (activin A receptor type 2B)
- NME1 (NME/NM23 nucleoside diphosphate kinase 1)
- KPNA2 (karyopherin subunit alpha 2)
- RPS24 (ribosomal protein S24)
- CRABP2 (cellular retinoic acid binding protein 2)
- CACHD1 (cache domain containing 1)
- CER1 (cerberus 1, DAN family BMP antagonist)
- GNL3 (G protein nucleolar 3)
- GJA1 (gap junction protein alpha 1)
- CCNC (cyclin C)
- SFRP2 (secreted frizzled related protein 2)
- IMPDH2 (inosine monophosphate dehydrogenase 2)
- DSG2 (desmoglein 2)
- KRT18 (keratin 18)
- GSX1 (GS homeobox 1)
- PSMA3 (proteasome 20S subunit alpha 3)
- SOX2 (SRY-box transcription factor 2)
- CALU (calumenin)
- MAD2L2 (mitotic arrest deficient 2 like 2)
- LRRN1 (leucine rich repeat neuronal 1)
- ACTC1 (actin alpha cardiac muscle 1)
- CRABP1 (cellular retinoic acid binding protein 1)
- LAPTM4B (lysosomal protein transmembrane 4 beta)
- NPM1 (nucleophosmin 1)
- CCNB1 (cyclin B1)
- SMS (spermine synthase)
- DDX21 (DExD-box helicase 21)
- NANOG (Nanog homeobox)
- RPL4 (ribosomal protein L4)
- RPL24 (ribosomal protein L24)
- GDF3 (growth differentiation factor 3)
- ZNF43 (zinc finger protein 43)
- ZNF257 (zinc finger protein 257)
- ZNF117 (zinc finger protein 117)
- RPL6 (ribosomal protein L6)
- PSMA2 (proteasome 20S subunit alpha 2)
- HMGB2 (high mobility group box 2)
- SACK1D (scaffolding CK1 anchoring protein D)
- IDH1 (isocitrate dehydrogenase (NADP(+)) 1)
- ELOVL6 (ELOVL fatty acid elongase 6)
- MTHFD1 (methylenetetrahydrofolate dehydrogenase, cyclohydrolase and formyltetrahydrofolate synthetase 1)
- KRT8 (keratin 8)
- NASP (nuclear autoantigenic sperm protein)
- LIN28A (lin-28 RNA binding posttranscriptional regulator A)
- SEMA6A (semaphorin 6A)
- JADE1 (jade family PHD finger 1)
- SET (SET nuclear proto-oncogene)
- HDAC2 (histone deacetylase 2)
- EPRS1 (glutamyl-prolyl-tRNA synthetase 1)
- CDK1 (cyclin dependent kinase 1)
- PSIP1 (PC4 and SRSF1 interacting protein 1)
- RSL24D1 (ribosomal L24 domain containing 1)
- TERT (telomerase reverse transcriptase)
- DNMT3B (DNA methyltransferase 3 beta)
- PODXL (podocalyxin like)
- RCC2 (regulator of chromosome condensation 2)
- AC104304.1
- GAL (galanin and GMAP prepropeptide)
- SERPINH1 (serpin family H member 1)
